# Venous thrombosis

Organism: Homo sapiens
Source: Human Phenotype Ontology gene annotations

Formation of a blood clot (thrombus) inside a vein, causing the obstruction of blood flow.

Genes with this phenotype in their diseases (50):
- ACVRL1 (activin A receptor like type 1): Hereditary hemorrhagic telangiectasia (ORPHA:774, occasional)
- AGGF1 (angiogenic factor with G-patch and FHA domains 1): Capillary-lymphatic-venous malformation with segmental distribution (ORPHA:90308, frequent)
- C4A (complement C4A (Chido/Rodgers blood group)): Behçet disease (ORPHA:117, frequent)
- CALR (calreticulin): Primary myelofibrosis (ORPHA:824, occasional); Essential thrombocythemia (ORPHA:3318, very frequent)
- CBS (cystathionine beta-synthase): Homocystinuria due to cystathionine beta-synthase deficiency (ORPHA:394, frequent)
- CCR1 (C-C motif chemokine receptor 1): Behçet disease (ORPHA:117, frequent)
- CTLA4 (cytotoxic T-lymphocyte associated protein 4): Granulomatosis with polyangiitis (ORPHA:900, occasional)
- ENG (endoglin): Hereditary hemorrhagic telangiectasia (ORPHA:774, occasional)
- EPOR (erythropoietin receptor): Primary familial and congenital erythrocytosis (ORPHA:90042, very frequent)
- ERAP1 (endoplasmic reticulum aminopeptidase 1): Behçet disease (ORPHA:117, frequent)
- F2 (coagulation factor II, thrombin): Congenital factor II deficiency (ORPHA:325)
- FAS (Fas cell surface death receptor): Behçet disease (ORPHA:117, frequent)
- FGA (fibrinogen alpha chain): Familial dysfibrinogenemia (ORPHA:98881, frequent)
- FGB (fibrinogen beta chain): Familial dysfibrinogenemia (ORPHA:98881, frequent)
- FGG (fibrinogen gamma chain): Familial dysfibrinogenemia (ORPHA:98881, frequent)
- GDF2 (growth differentiation factor 2): Hereditary hemorrhagic telangiectasia (ORPHA:774, occasional)
- GNAQ (G protein subunit alpha q): Familial multiple nevi flammei (ORPHA:624, occasional); Sturge-Weber syndrome (ORPHA:3205, occasional)
- HBB (hemoglobin subunit beta): Beta-thalassemia major (ORPHA:231214, occasional); Unstable beta globin chain variant disease (ORPHA:231226, occasional)
- HLA-B (major histocompatibility complex, class I, B): Behçet disease (ORPHA:117, frequent)
- HLA-DPA1 (major histocompatibility complex, class II, DP alpha 1): Granulomatosis with polyangiitis (ORPHA:900, occasional)
- HLA-DPB1 (major histocompatibility complex, class II, DP beta 1): Granulomatosis with polyangiitis (ORPHA:900, occasional)
- IDH1 (isocitrate dehydrogenase (NADP(+)) 1): Ollier disease (ORPHA:296, occasional); Maffucci syndrome (ORPHA:163634, very frequent)
- IDH2 (isocitrate dehydrogenase (NADP(+)) 2): Ollier disease (ORPHA:296, occasional); Maffucci syndrome (ORPHA:163634, very frequent)
- IFNGR1 (interferon gamma receptor 1): Behçet disease (ORPHA:117, frequent)
- IL10 (interleukin 10): Behçet disease (ORPHA:117, frequent)
- IL12A (interleukin 12A): Behçet disease (ORPHA:117, frequent)
- IL12A-AS1 (IL12A antisense RNA 1): Behçet disease (ORPHA:117, frequent)
- IL23R (interleukin 23 receptor): Behçet disease (ORPHA:117, frequent)
- JAK2 (Janus kinase 2): Familial thrombocytosis (ORPHA:71493, very frequent); Primary myelofibrosis (ORPHA:824, occasional); Polycythemia vera (ORPHA:729, occasional); 1 more
- KIF11 (kinesin family member 11): Microcephaly-chorioretinopathy-lymphedema syndrome (ORPHA:2526, occasional)
- KLRC4 (killer cell lectin like receptor C4): Behçet disease (ORPHA:117, frequent)
- MEFV (MEFV innate immunity regulator, pyrin): Behçet disease (ORPHA:117, frequent)
- MPL (MPL proto-oncogene, thrombopoietin receptor): Familial thrombocytosis (ORPHA:71493, very frequent); Primary myelofibrosis (ORPHA:824, occasional); Essential thrombocythemia (ORPHA:3318, very frequent)
- PDGFRA (platelet derived growth factor receptor alpha): hypereosinophilic syndrome (OMIM:607685)
- PIGA (phosphatidylinositol glycan anchor biosynthesis class A): Paroxysmal nocturnal hemoglobinuria (ORPHA:447, frequent)
- PIGM (phosphatidylinositol glycan anchor biosynthesis class M): hypercoagulability syndrome due to glycosylphosphatidylinositol deficiency (OMIM:610293)
- PIK3CA (phosphatidylinositol-4,5-bisphosphate 3-kinase catalytic subunit alpha): Capillary-lymphatic-venous malformation with segmental distribution (ORPHA:90308, frequent)
- PROC (protein C, inactivator of coagulation factors Va and VIIIa): Severe hereditary thrombophilia due to congenital protein C deficiency (ORPHA:745, frequent)
- PRTN3 (proteinase 3): Granulomatosis with polyangiitis (ORPHA:900, occasional)
- PTH1R (parathyroid hormone 1 receptor): Ollier disease (ORPHA:296, occasional)
- PTPN22 (protein tyrosine phosphatase non-receptor type 22): Granulomatosis with polyangiitis (ORPHA:900, occasional)
- SAA1 (serum amyloid A1): AA amyloidosis (ORPHA:85445, frequent)
- SH2B3 (SH2B adaptor protein 3): Essential thrombocythemia (ORPHA:3318, very frequent)
- SMAD4 (SMAD family member 4): Hereditary hemorrhagic telangiectasia (ORPHA:774, occasional)
- STAT4 (signal transducer and activator of transcription 4): Behçet disease (ORPHA:117, frequent)
- TET2 (tet methylcytosine dioxygenase 2): Primary myelofibrosis (ORPHA:824, occasional); Essential thrombocythemia (ORPHA:3318, very frequent)
- THPO (thrombopoietin): Familial thrombocytosis (ORPHA:71493, very frequent)
- TLR4 (toll like receptor 4): Behçet disease (ORPHA:117, frequent)
- TP53 (tumor protein p53): Essential thrombocythemia (ORPHA:3318, very frequent)
- UBAC2 (UBA domain containing 2): Behçet disease (ORPHA:117, frequent)

Further genes annotated to more specific terms (36):
AEBP1 HABP2 MMACHC MET EPAS1 PRSS2 KCNN4 PRORP AKT1 PRSS1 THBD ACVR1 PROS1 SLC4A1 TGFB2 SERPINC1 CTRC PMM2 MTHFR MTRR PGM1 CD55 CTNNB1 PSKH1 ALG6
CASR PIEZO1 F8 F9 UBA1 TRPV6 SERPIND1 F13A1 F5 NOTCH1 CPA1

Identifier: HP:0004936
Synonyms: Blood clot in vein
Parent terms: is a Abnormal thrombosis
Child terms with annotated genes: Deep venous thrombosis (22); Thrombophlebitis (26); Cerebral venous thrombosis (9); Splanchnic vein thrombosis (26); Cerebral venous sinus thrombosis (1)
